Organism: Homo sapiens
Source: miEAA, miRBase Cluster precursor

microRNAs (2):
hsa-mir-4520-1, hsa-mir-4520-2

microRNA set: chr17 6655440 6655502
